Organism: Dictyostelium discoideum
Source: Gene Ontology annotations
Aspect: biological process
Evidence codes: IBA biological aspect of ancestor; IEA electronic annotation

Genes annotated directly (2):
- rdiA (hypothetical protein): involved in, IEA; IBA
- rdiB (rho GDP-dissociation inhibitor-like protein): involved in, IBA

GO term: Rho protein signal transduction
An intracellular signaling cassette in which a small monomeric GTPase of the Rho subfamily relays a signal.
Identifier: GO:0007266
Synonyms: Rho mediated signal transduction
Parent terms: is a small GTPase-mediated signal transduction
